Organism: Xenopus laevis
Source: Alliance of Genome Resources disease annotations
Evidence codes: IEA electronic annotation

Associated genes (1):
- hras.L (HRas proto-oncogene, GTPase L homeolog): implicated via orthology, IEA based on HRAS (Hsa)

Further genes annotated to more specific terms (52):
- anxa1.2.L (annexin A1 gene 2 L homeolog)
- anxa1.2.S (annexin A1 gene 2 S homeolog)
- anxa1.3.L (annexin A1 gene 3 L homeolog)
- anxa1.3.S (annexin A1 gene 3 S homeolog)
- anxa1.L (annexin A1 gene 1 L homeolog)
- anxa1.S (annexin A1 gene 1 S homeolog)
- ccl20.L (C-C motif chemokine ligand 20 L homeolog)
- ccl20.S (C-C motif chemokine ligand 20 S homeolog)
- cdkn1a.L (cyclin-dependent kinase inhibitor 1A L homeolog)
- cdkn1a.S (cyclin-dependent kinase inhibitor 1A S homeolog)
- cib1.L (calcium and integrin binding 1 L homeolog)
- cib1.S (calcium and integrin binding 1 S homeolog)
- ctla4.L (cytotoxic T-lymphocyte associated protein 4 L homeolog)
- ctla4.S (cytotoxic T-lymphocyte associated protein 4 S homeolog)
- ctnnb1.L (catenin beta 1 L homeolog)
- ctnnb1.S (catenin beta 1 S homeolog)
- cxcr4.L (C-X-C motif chemokine receptor 4 L homeolog)
- cxcr4.S (C-X-C motif chemokine receptor 4 S homeolog)
- foxp3.L (forkhead box P3 L homeolog)
- foxp3.S (forkhead box P3 S homeolog)
- il10.L (interleukin 10 L homeolog)
- il10.S (interleukin 10 S homeolog)
- il6.L (interleukin 6 L homeolog)
- il6.S (interleukin 6 S homeolog)
- mlh1.S (mutL homolog 1 S homeolog)
- msh2.L (mutS homolog 2 L homeolog)
- myd88.L (myeloid differentiation primary response 88 L homeolog)
- myd88.S (myeloid differentiation primary response 88 S homeolog)
- naga.L (N-acetylgalactosaminidase, alpha- L homeolog)
- naga.S (N-acetylgalactosaminidase, alpha- S homeolog)
- pdcd1.L (programmed cell death 1 L homeolog)
- pdcd1.S (programmed cell death 1 S homeolog)
- pik3ca.L (phosphatidylinositol-4,5-bisphosphate 3-kinase catalytic subunit alpha L homeolog)
- pik3ca.S (phosphatidylinositol-4,5-bisphosphate 3-kinase catalytic subunit alpha S homeolog)
- ptpn6.L (protein tyrosine phosphatase non-receptor type 6 L homeolog)
- ptpn6.S (protein tyrosine phosphatase non-receptor type 6 S homeolog)
- rhoh.L (ras homolog family member H L homeolog)
- rhoh.S (ras homolog family member H S homeolog)
- serpinf1.L (serpin peptidase inhibitor, clade F (alpha-2 antiplasmin, pigment epithelium derived factor), member 1 L homeolog)
- tgfb1.L (transforming growth factor beta 1 L homeolog)
- tgfb1.S (transforming growth factor beta 1 S homeolog)
- tlr2.L (toll like receptor 2 L homeolog)
- tlr2.S (toll like receptor 2 S homeolog)
- tlr3.L (toll like receptor 3 L homeolog)
- tlr7.L (toll like receptor 7 L homeolog)
- tlr8.L (toll like receptor 8 L homeolog)
- tlr9.L (toll like receptor 9 L homeolog)
- tmc6.L (transmembrane channel like 6 L homeolog)
- tnf.L (tumor necrosis factor L homeolog)
- tnf.S (tumor necrosis factor S homeolog)
- wnt10a.L (Wnt family member 10A L homeolog)
- wnt10a.S (Wnt family member 10A S homeolog)

Disease: skin benign neoplasm
A benign proliferation in the skin.
Identifier: DOID:3165
Synonyms: benign neoplasm of skin; benign tumor of skin
Parent terms: is a integumentary system benign neoplasm; is a Skin Neoplasms
Child terms with annotated genes: eyelid benign neoplasm (2); skin hemangioma (2); hair follicle neoplasm (3); sebaceous gland neoplasm (4); seborrheic keratosis (8); Benign Skin Neoplasms, Epithelial (34)
